Gene set: GOBP_NEGATIVE_REGULATION_OF_NEURON_APOPTOTIC_PROCESS
Species: Homo sapiens
Database: MSigDB 2026.2.Hs, GO biological process
Description: negative regulation of neuron apoptotic process
Exact source: GO:0043524

Members (123):
- ADAM8 (ADAM metallopeptidase domain 8)
- ADNP (activity dependent neuroprotector homeobox)
- ADORA2A (adenosine A2a receptor)
- AGAP2 (ArfGAP with GTPase domain, ankyrin repeat and PH domain 2)
- AKT1 (AKT serine/threonine kinase 1)
- ARMCX5-GPRASP2 (ARMCX5-GPRASP2 readthrough)
- ATF4 (activating transcription factor 4)
- BCL2 (BCL2 apoptosis regulator)
- BDNF (brain derived neurotrophic factor)
- BOK (BCL2 family apoptosis regulator BOK)
- BTG2 (BTG anti-proliferation factor 2)
- CCL2 (C-C motif chemokine ligand 2)
- CHL1 (cell adhesion molecule L1 like)
- CITED1 (Cbp/p300 interacting transactivator with ED-rich tail 1)
- CLCF1 (cardiotrophin like cytokine factor 1)
- CLN3 (CLN3 lysosomal/endosomal transmembrane protein, battenin)
- CLU (clusterin)
- CNTF (ciliary neurotrophic factor)
- CNTFR (ciliary neurotrophic factor receptor)
- CPEB4 (cytoplasmic polyadenylation element binding protein 4)
- CRLF1 (cytokine receptor like factor 1)
- CTNNB1 (catenin beta 1)
- CX3CL1 (C-X3-C motif chemokine ligand 1)
- CX3CR1 (C-X3-C motif chemokine receptor 1)
- EN1 (engrailed homeobox 1)
- EN2 (engrailed homeobox 2)
- ERBB3 (erb-b2 receptor tyrosine kinase 3)
- F2R (coagulation factor II thrombin receptor)
- FAIM2 (Fas apoptotic inhibitory molecule 2)
- FBXO7 (F-box protein 7)
- FGF2 (fibroblast growth factor 2)
- FGF20 (fibroblast growth factor 20)
- FOXB1 (forkhead box B1)
- FYN (FYN proto-oncogene, Src family tyrosine kinase)
- FZD1 (frizzled class receptor 1)
- FZD9 (frizzled class receptor 9)
- GCLC (glutamate-cysteine ligase catalytic subunit)
- GCLM (glutamate-cysteine ligase modifier subunit)
- GDF5 (growth differentiation factor 5)
- GDNF (glial cell derived neurotrophic factor)
- GPRASP3 (G protein-coupled receptor associated sorting protein family member 3)
- GRINA (glutamate ionotropic receptor NMDA type subunit associated protein 1)
- GRN (granulin precursor)
- HIF1A (hypoxia inducible factor 1 subunit alpha)
- HSPG2 (heparan sulfate proteoglycan 2)
- HTRA2 (HtrA serine peptidase 2)
- HYOU1 (hypoxia up-regulated 1)
- IL10 (interleukin 10)
- IL27RA (interleukin 27 receptor subunit alpha)
- IL6ST (interleukin 6 cytokine family signal transducer)
- ISL1 (ISL LIM homeobox 1)
- JAK2 (Janus kinase 2)
- KDM2B (lysine demethylase 2B)
- KDR (kinase insert domain receptor)
- KIF14 (kinesin family member 14)
- LCN2 (lipocalin 2)
- LGMN (legumain)
- LIG4 (DNA ligase 4)
- MAG (myelin associated glycoprotein)
- MDK (midkine)
- MEF2C (myocyte enhancer factor 2C)
- MIR132 (microRNA 132)
- MIR15B (microRNA 15b)
- MIR181C (microRNA 181c)
- MIR195 (microRNA 195)
- MIR212 (microRNA 212)
- MSH2 (mutS homolog 2)
- MT3 (metallothionein 3)
- MTNR1B (melatonin receptor 1B)
- NAIP (NLR family apoptosis inhibitory protein)
- NDNF (neuron derived neurotrophic factor)
- NFATC4 (nuclear factor of activated T cells 4)
- NGF (nerve growth factor)
- NONO (non-POU domain containing octamer binding)
- NPPC (natriuretic peptide C)
- NRBP2 (nuclear receptor binding protein 2)
- NRP1 (neuropilin 1)
- NTF3 (neurotrophin 3)
- NTF4 (neurotrophin 4)
- NTRK1 (neurotrophic receptor tyrosine kinase 1)
- NTRK2 (neurotrophic receptor tyrosine kinase 2)
- PARK7 (Parkinsonism associated deglycase)
- PINK1 (PTEN induced kinase 1)
- PLA2G3 (phospholipase A2 group III)
- PLXND1 (plexin D1)
- POU4F1 (POU class 4 homeobox 1)
- PPARGC1A (PPARG coactivator 1 alpha)
- PPT1 (palmitoyl-protein thioesterase 1)
- PRKCG (protein kinase C gamma)
- PRKCI (protein kinase C iota)
- PRKN (parkin RBR E3 ubiquitin protein ligase)
- PSEN1 (presenilin 1)
- PTK2B (protein tyrosine kinase 2 beta)
- PTPRZ1 (protein tyrosine phosphatase receptor type Z1)
- PYCR1 (pyrroline-5-carboxylate reductase 1)
- RAD21 (RAD21 cohesin complex component)
- RASA1 (RAS p21 protein activator 1)
- RETREG1 (reticulophagy regulator 1)
- SEMA3E (semaphorin 3E)
- SET (SET nuclear proto-oncogene)
- SIGMAR1 (sigma receptor chaperone 1)
- SIX1 (SIX homeobox 1)
- SIX4 (SIX homeobox 4)
- SLC1A1 (solute carrier family 1 member 1)
- SNCA (synuclein alpha)
- SNX6 (sorting nexin 6)
- SOD1 (superoxide dismutase 1)
- SOD2 (superoxide dismutase 2)
- STAT3 (signal transducer and activator of transcription 3)
- TERT (telomerase reverse transcriptase)
- TGFB3 (transforming growth factor beta 3)
- TMBIM1 (transmembrane BAX inhibitor motif containing 1)
- TMBIM4 (transmembrane BAX inhibitor motif containing 4)
- TOX3 (TOX high mobility group box family member 3)
- TYRO3 (TYRO3 protein tyrosine kinase)
- UCN (urocortin)
- UNC5B (unc-5 netrin receptor B)
- VEGFB (vascular endothelial growth factor B)
- VPS54 (VPS54 subunit of GARP complex)
- VSTM2L (V-set and transmembrane domain containing 2 like)
- WFS1 (wolframin ER transmembrane glycoprotein)
- WNT1 (Wnt family member 1)
- ZPR1 (ZPR1 zinc finger)
